# Hepatic encephalopathy

Organism: Homo sapiens
Source: Enrichr library Rare Diseases AutoRIF ARCHS4 Predictions
Set type: genes associated with a disease
Resource: https://amp.pharm.mssm.edu/geneshot/

Genes (200):
ABCB11, ABCB4, ABCD1, ABCG8, ACAA1, ACOT12, ACOX2, ACP2, ACSM5, ADH1A, ADH1C, ADH4, ADH6, AFM, AGXT, AGXT2, AKR1C4, ALDH4A1, AMBP, AMPD3, ANG, ANGPTL3, AOX1, APCS, APOA5,
APOC1, APOC2, APOC3, APOC4-APOC2, APOE, APOH, ARG1, ARHGEF10L, ASGR2, ASL, BAAT, BCL3, BHMT2, C1QA, C1QC, C2, C3P1, C4A, C4B, C4BPA, C6, C8A, C8B, C9, CAPG,
CCR5, CD163, CD68, CEBPB, CFB, CFHR2, CFHR3, CFHR4, CFHR5, CHMP4B, CPB2, CREG1, CSF1R, CTSB, CTSD, CTSZ, CYP27A1, CYP2C8, CYP2C9, CYP2D6, CYP2E1, CYP4A11, CYP8B1, DPP7, DPYS,
EHD1, EMILIN2, EPHX1, F11, F12, F13B, F2, F7, F9, FCGRT, FGA, FGB, FGL1, FLVCR2, FMO3, FTCD, FTL, FURIN, GAA, GJB1, GLUD1, GLYCTK, GPR84, GRINA, GRN,
GYS2, HAO1, HAO2, HEXB, HGD, HGFAC, HP, HPD, HPN, HPR, HPX, HRG, HSD17B6, ICAM1, IER3, INHBC, ITIH1, ITIH4, KNG1, LAMP1, LILRB4, MAN2B1, MAPKAPK2, MAT1A, MBL2,
MGAT1, MMP19, MMP9, MSC, MST1, MTND4P20, NFKB2, NINJ1, NR1H3, NR1I2, NUCB1, OGFR, ORM1, ORM2, OSGIN1, PAH, PC, PCK2, PFKFB3, PGLYRP2, PLAUR, PLEKHM2, PLG, PLGLB2, PON1,
POR, PPIF, PROC, PRODH2, PSAP, RAB20, RAB5C, RAB7B, RASSF4, RP4-608O15.3, RP5-966M1.6, SAA4, SDF4, SDS, SEC16B, SELENOP, SERPINA1, SERPINA4, SERPINC1, SIGLEC1, SIRPA, SLC15A3, SLC22A1, SLC22A7, SLC25A47,
SLC2A2, SLC38A3, SLC66A2, SLCO1B1, SLCO2B1, SPHK1, SPSB1, SQOR, STAB1, STEAP3, TDO2, TICAM1, TMBIM1, TMPRSS6, TNIP1, TOM1, UGT1A4, UGT2B4, UGT2B7, UNC93B1, UROC1, VSIG4, VTN, XXBAC-BPG116M5.17, ZC3H12A
